Organism: Schizosaccharomyces pombe
Source: PomBase single-locus phenotype annotations (part 2 of 2)

Genes whose perturbation gives this phenotype, continued:
- ofd2: ofd2delta (deletion, cell growth assay) PMID:37787768
- met6 (homoserine O-acetyltransferase Met6): met6delta (deletion, cell growth assay) PMID:37787768
- SPOM_SPAC2E1P3.01: SPAC2E1P3.01delta (deletion, cell growth assay) PMID:37787768
- eap1: eap1delta (deletion, cell growth assay) PMID:37787768
- rex1: rex1delta (deletion, cell growth assay) PMID:37787768
- pub3: pub3delta (deletion, cell growth assay) PMID:37787768
- ynd1: ynd1delta (deletion, cell growth assay) PMID:37787768
- oca2: oca2delta (deletion, cell growth assay) PMID:37787768
- SPOM_SPBC17A3.06 (phosphoprotein phosphatase): SPBC17A3.06delta (deletion, cell growth assay) PMID:37787768
- atf1: atf1delta (deletion, cell growth assay) PMID:37787768
- sec67 (translocation subcomplex subunit Sec72): sec67delta (deletion, cell growth assay) PMID:37787768
- SPOM_SPBPB7E8.02: SPBPB7E8.02delta (deletion, cell growth assay) PMID:37787768
- avl9: avl9delta (deletion, cell growth assay) PMID:37787768
- dsc4 (DSC E3 ubiquitin ligase complex subunit Dsc4): dsc4delta (deletion, cell growth assay) PMID:37787768
- SPOM_SPAC12B10.01C: hul6delta (deletion, cell growth assay) PMID:37787768
- mus7: mus7delta (deletion, cell growth assay) PMID:37787768
- SPOM_SPAC11D3.10 (cysteine desulfurase nifs family protein): SPAC11D3.10delta (deletion, cell growth assay) PMID:37787768
- mso1 (exocytic docking protein Mso1): mso1delta (deletion, cell growth assay) PMID:37787768
- ppk14: ppk14delta (deletion, cell growth assay) PMID:37787768
- plb1: plb1delta (deletion, cell growth assay) PMID:37787768
- SPOM_SPAP27G11.14C: SPAP27G11.14cdelta (deletion, cell growth assay) PMID:37787768
- SPOM_SPCC569.04 (uncharacterized protein): SPCC569.04delta (deletion, cell growth assay) PMID:37787768
- crp79: crp79delta (deletion, cell growth assay) PMID:37787768
- uch2: uch2delta (deletion, cell growth assay) PMID:37787768
- gcs2: gcs2delta (deletion, cell growth assay) PMID:37787768
- iec3 (Ino80 complex subunit Iec3): iec3delta (deletion, cell growth assay) PMID:37787768
- get2: get2delta (deletion, cell growth assay) PMID:37787768
- hhp1: hhp1delta (deletion, cell growth assay) PMID:37787768
- amt1: amt1delta (deletion, cell growth assay) PMID:37787768
- SPOM_SPBPB10D8.05C: ssu2delta (deletion, cell growth assay) PMID:37787768
- SPOM_SPBC17A3.05C: SPBC17A3.05cdelta (deletion, cell growth assay) PMID:37787768
- new14: new14delta (deletion, cell growth assay) PMID:37787768
- SPOM_SPAC23H4.21: SPAC23H4.21delta (deletion, cell growth assay) PMID:37787768
- SPOM_SPAC9.07C: SPAC9.07cdelta (deletion, cell growth assay) PMID:37787768
- nhm1: nhm1delta (deletion, cell growth assay) PMID:37787768
- pol4: pol4delta (deletion, cell growth assay) PMID:37787768
- sgo2: sgo2delta (deletion, cell growth assay) PMID:37787768
- SPOM_SPAC20G8.02: SPAC20G8.02delta (deletion, cell growth assay) PMID:37787768
- SPOM_SPAC1782.02C: SPAC1782.02cdelta (deletion, cell growth assay) PMID:37787768
- SPOM_SPCC1494.08C: SPCC1494.08cdelta (deletion, cell growth assay) PMID:37787768
- pof9: pof9delta (deletion, cell growth assay) PMID:37787768
- gmh3: gmh3delta (deletion, cell growth assay) PMID:37787768
- dss1: dss1delta (deletion, cell growth assay) PMID:37787768
- pmc1 (P2 type calcium transporting P-type ATPase Pmc1): pmc1delta (deletion, cell growth assay) PMID:37787768
- nts1: nts1delta (deletion, cell growth assay) PMID:37787768
- dre4 (splicing-associated factor Dre4): dre4delta (deletion, cell growth assay) PMID:37787768
- trm5: trm5delta (deletion, cell growth assay) PMID:37787768
- rpl1601: rpl1601delta (deletion, cell growth assay) PMID:37787768
- cap1: cap1delta (deletion, cell growth assay) PMID:37787768
- SPOM_SPBC1921.04C: SPBC1921.04cdelta (deletion, cell growth assay) PMID:37787768
- nst1: nst1delta (deletion, cell growth assay) PMID:37787768
- SPOM_SPCPB1C11.02 (amino-acid permease): SPCPB1C11.02delta (deletion, cell growth assay) PMID:37787768
- sdh8: sdh8delta (deletion, cell growth assay) PMID:37787768
- SPOM_SPBC1778.07: SPBC1778.07delta (deletion, cell growth assay) PMID:37787768
- rpl39: rpl39delta (deletion, cell growth assay) PMID:37787768
- adn3: adn3delta (deletion, cell growth assay) PMID:37787768
- cit1 (citrate synthase Cit1): cit1delta (deletion, cell growth assay) PMID:37787768
- pfd4: pfd4delta (deletion, cell growth assay) PMID:37787768
- cor1: cor1delta (deletion, cell growth assay) PMID:37787768
- arv1: arv1delta (deletion, cell growth assay) PMID:37787768
- pib1: pib1delta (deletion, cell growth assay) PMID:37787768
- sod2: sod2delta (deletion, cell growth assay) PMID:37787768
- gpd1: gpd1delta (deletion, cell growth assay) PMID:37787768
- pac4: pac4delta (deletion, cell growth assay) PMID:37787768
- fan1: fan1delta (deletion, cell growth assay) PMID:37787768
- slm9: slm9delta (deletion, cell growth assay) PMID:37787768
- sol1: sol1delta (deletion, cell growth assay) PMID:37787768
- shu1: shu1delta (deletion, cell growth assay) PMID:37787768
- csn2: csn2delta (deletion, cell growth assay) PMID:37787768
- SPOM_SPBC405.02C: SPBC405.02cdelta (deletion, cell growth assay) PMID:37787768
- trm11 (tRNA (guanine-N2-)-methyltransferase catalytic subunit Trm11): trm11delta (deletion, cell growth assay) PMID:37787768
- cbp1 (ARS-binding protein Cbp1): cbp1delta (deletion, cell growth assay) PMID:37787768
- tpp1: tpp1delta (deletion, cell growth assay) PMID:37787768
- pth2: pth2delta (deletion, cell growth assay) PMID:37787768
- sck2: sck2delta (deletion, cell growth assay) PMID:37787768
- wtf5: wtf5delta (deletion, cell growth assay) PMID:37787768
- SPOM_SPBPB10D8.01: SPBPB10D8.01delta (deletion, cell growth assay) PMID:37787768
- nas6: nas6delta (deletion, cell growth assay) PMID:37787768
- rrp8: rrp8delta (deletion, cell growth assay) PMID:37787768
- SPOM_SPBC30D10.14: SPBC30D10.14delta (deletion, cell growth assay) PMID:37787768
- hem3: hem3delta (deletion, cell growth assay) PMID:37787768
- vac8: vac8delta (deletion, cell growth assay) PMID:37787768
- ymc1: ymc1delta (deletion, cell growth assay) PMID:37787768
- fkh2: fkh2delta (deletion, cell growth assay) PMID:37787768
- mph1: mph1delta (deletion, cell growth assay) PMID:37787768
- brl2: brl2delta (deletion, cell growth assay) PMID:37787768
- SPOM_SPAC607.02C: SPAC607.02cdelta (deletion, cell growth assay) PMID:37787768
- mek1: mek1delta (deletion, cell growth assay) PMID:37787768
- rpl803: rpl803delta (deletion, cell growth assay) PMID:37787768
- tip1: tip1delta (deletion, cell growth assay) PMID:37787768
- slf1: slf1delta (deletion, cell growth assay) PMID:37787768
- fil1 (zf-GATA type transcription factor): fil1delta (deletion, cell growth assay) PMID:37787768
- ntu1: ntu1delta (deletion, cell growth assay) PMID:37787768
- wis2: wis2delta (deletion, cell growth assay) PMID:37787768
- ptf1: ptf1delta (deletion, cell growth assay) PMID:37787768
- SPOM_SPAC2G11.09: SPAC2G11.09delta (deletion, cell growth assay) PMID:37787768
- mug70: mug70delta (deletion, cell growth assay) PMID:37787768
- rps3001: rps3001delta (deletion, cell growth assay) PMID:37787768
- pmt3: pmt3delta (deletion, cell growth assay) PMID:37787768
- oms1: oms1delta (deletion, cell growth assay) PMID:37787768
- kin1 (MARK/PAR-1 kinase Kin1): kin1delta (deletion, cell growth assay) PMID:37787768
- tcg1: tcg1delta (deletion, cell growth assay) PMID:37787768
- cyc1 (cytochrome c): cyc1delta (deletion, cell growth assay) PMID:37787768
- SPOM_SPBC1271.10C: SPBC1271.10cdelta (deletion, cell growth assay) PMID:37787768
- ctu1: ctu1delta (deletion, cell growth assay) PMID:37787768
- dsc3: dsc3delta (deletion, cell growth assay) PMID:37787768
- hpm1: hpm1delta (deletion, cell growth assay) PMID:37787768
- hot15: hot15delta (deletion, cell growth assay) PMID:37787768
- ltv1: ltv1delta (deletion, cell growth assay) PMID:37787768
- hta1: hta1delta (deletion, cell growth assay) PMID:37787768
- erv14: erv14delta (deletion, cell growth assay) PMID:37787768
- SPOM_SPAC22H10.08: SPAC22H10.08delta (deletion, cell growth assay) PMID:37787768
- ght5: ght5delta (deletion, cell growth assay) PMID:37787768
- shy1: shy1delta (deletion, cell growth assay) PMID:37787768
- cmc2 (cytochrome c oxidase biogenesis protein cmc2): cmc1delta (deletion, cell growth assay) PMID:37787768
- trm9: trm9delta (deletion, cell growth assay) PMID:37787768
- pan2 (poly(A)-specific ribonuclease complex subunit Pan2): pan2delta (deletion, cell growth assay) PMID:37787768
- sgf73: sgf73delta (deletion, cell growth assay) PMID:37787768
- qcr9: qcr9delta (deletion, cell growth assay) PMID:37787768
- rps801: rps801delta (deletion, cell growth assay) PMID:37787768
- rnc1: rnc1delta (deletion, cell growth assay) PMID:37787768
- mpa1: mpa1delta (deletion, cell growth assay) PMID:37787768
- tsr401: tsr401delta (deletion, cell growth assay) PMID:37787768
- nop52: nop52delta (deletion, cell growth assay) PMID:37787768
- emc3: emc3delta (deletion, cell growth assay) PMID:37787768
- ubp8: ubp8delta (deletion, cell growth assay) PMID:37787768
- SPOM_SPCPB1C11.03: SPCPB1C11.03delta (deletion, cell growth assay) PMID:37787768
- rap1 (telomere-binding protein Rap1): rap1delta (deletion, cell growth assay) PMID:37787768
- ppk22: ppk22delta (deletion, cell growth assay) PMID:37787768
- mgr3 (TPR repeat-containing protein): mgr3delta (deletion, cell growth assay) PMID:37787768
- pof12: pof12delta (deletion, cell growth assay) PMID:37787768
- plb5 (phospholipase Plb5): plb5delta (deletion, cell growth assay) PMID:37787768
- rdl2: rdl2delta (deletion, cell growth assay) PMID:37787768
- pap1: pap1delta (deletion, cell growth assay) PMID:37787768
- syj1: syj1delta (deletion, cell growth assay) PMID:37787768
- rbd3: rbd3delta (deletion, cell growth assay) PMID:37787768
- SPOM_SPBC1685.17: SPBC1685.17delta (deletion, cell growth assay) PMID:37787768
- cdc73: cdc73delta (deletion, cell growth assay) PMID:37787768
- pmd1: pmd1delta (deletion, cell growth assay) PMID:37787768
- tvp15: tvp15delta (deletion, cell growth assay) PMID:37787768
- ifh1: crf1delta (deletion, cell growth assay) PMID:37787768
- cox6: cox6delta (deletion, cell growth assay) PMID:37787768
- end3: end3delta (deletion, cell growth assay) PMID:37787768
- icl1: icl1delta (deletion, cell growth assay) PMID:37787768
- rep2 (transcriptional activator MBF subunit Rep2): rep2delta (deletion, cell growth assay) PMID:37787768
- sec28 (coatomer epsilon subunit protein): sec28delta (deletion, cell growth assay) PMID:37787768
- met3: met3delta (deletion, cell growth assay) PMID:37787768
- coy1: coy1delta (deletion, cell growth assay) PMID:37787768
- cuf1: cuf1delta (deletion, cell growth assay) PMID:37787768
- ubi5: ubi5delta (deletion, cell growth assay) PMID:37787768
- yox1: yox1delta (deletion, cell growth assay) PMID:37787768
- but1 (thioredoxin family protein But1): but1delta (deletion, cell growth assay) PMID:37787768
- pac3: pac3delta (deletion, cell growth assay) PMID:37787768
- iwr1: iwr1delta (deletion, cell growth assay) PMID:37787768
- sym1: sym1delta (deletion, cell growth assay) PMID:37787768
- dsc2: dsc2delta (deletion, cell growth assay) PMID:37787768
- hht2: hht2delta (deletion, cell growth assay) PMID:37787768
- tfb6: tfb6delta (deletion, cell growth assay) PMID:37787768
- SPOM_SPCP20C8.01C: SPCP20C8.01cdelta (deletion, cell growth assay) PMID:37787768
- SPOM_SPAP32A8.02: SPAP32A8.02delta (deletion, cell growth assay) PMID:37787768
- ccq1: ccq1delta (deletion, cell growth assay) PMID:37787768
- SPOM_SPAC26F1.08C: SPAC26F1.08cdelta (deletion, cell growth assay) PMID:37787768
- avt5: avt5delta (deletion, cell growth assay) PMID:37787768
- gsk3 (serine/threonine protein kinase Gsk3): gsk3delta (deletion, cell growth assay) PMID:37787768
- atp3: atp3delta (deletion, cell growth assay) PMID:37787768
- atp17: atp17delta (deletion, cell growth assay) PMID:37787768
- mok11: mok11delta (deletion, cell growth assay) PMID:37787768
- ies2: ies2delta (deletion, cell growth assay) PMID:37787768
- rps1902: rps1902delta (deletion, cell growth assay) PMID:37787768
- pds5: pds5delta (deletion, cell growth assay) PMID:37787768
- csc4: csc4delta (deletion, cell growth assay) PMID:37787768
- acl4: acl4delta (deletion, cell growth assay) PMID:37787768
- sec2302: sec2302delta (deletion, cell growth assay) PMID:37787768
- plb2: plb2delta (deletion, cell growth assay) PMID:37787768
- pho84: pho84delta (deletion, cell growth assay) PMID:37787768
- tea1: tea1delta (deletion, cell growth assay) PMID:37787768
- eif21: eif21delta (deletion, cell growth assay) PMID:37787768
- psr1: psr1delta (deletion, cell growth assay) PMID:37787768
- ubc6: ubc6delta (deletion, cell growth assay) PMID:37787768
- pgp1: pgp1delta (deletion, cell growth assay) PMID:37787768
- SPOM_SPBC21H7.03C: SPBC21H7.03cdelta (deletion, cell growth assay) PMID:37787768
- ada2: ada2delta (deletion, cell growth assay) PMID:37787768
- pnk1: pnk1delta (deletion, cell growth assay) PMID:37787768
- ctr6: ctr6delta (deletion, cell growth assay) PMID:37787768
- asc1: asc1delta (deletion, cell growth assay) PMID:37787768
- ham1: ham1delta (deletion, cell growth assay) PMID:37787768
- rpl4301: rpl4301delta (deletion, cell growth assay) PMID:37787768
- ale1: ale1delta (deletion, cell growth assay) PMID:37787768
- SPOM_SPAC343.21: SPAC343.21delta (deletion, cell growth assay) PMID:37787768
- yta12: yta12delta (deletion, cell growth assay) PMID:37787768
- meu27: meu27delta (deletion, cell growth assay) PMID:37787768
- SPOM_SPBC16H5.08C: SPBC16H5.08cdelta (deletion, cell growth assay) PMID:37787768
- SPOM_SPBC19C7.11: SPBC19C7.11delta (deletion, cell growth assay) PMID:37787768
- SPOM_SPAC977.06: SPAC977.06delta (deletion, cell growth assay) PMID:37787768
- tsc2: tsc2delta (deletion, cell growth assay) PMID:37787768
- wdr44: wdr44delta (deletion, cell growth assay) PMID:37787768
- erd2: erd2delta (deletion, cell growth assay) PMID:37787768
- sap14: sap14delta (deletion, cell growth assay) PMID:37787768
- mpr1: mpr1delta (deletion, cell growth assay) PMID:37787768
- mca1: mca1delta (deletion, cell growth assay) PMID:37787768
- cwf12: cwf12delta (deletion, cell growth assay) PMID:37787768
- SPOM_SPBC1271.07C (N-acetyltransferase): SPBC1271.07cdelta (deletion, cell growth assay) PMID:37787768
- SPOM_SPBC4B4.12C: SPBC4B4.12cdelta (deletion, cell growth assay) PMID:37787768
- dbl2: dbl2delta (deletion, cell growth assay) PMID:37787768
- cyc3: cyc3delta (deletion, cell growth assay) PMID:37787768
- SPOM_SPAC3C7.04 (transcription factor): SPAC3C7.04delta (deletion, cell growth assay) PMID:37787768
- idp1: idp1delta (deletion, cell growth assay) PMID:37787768
- tup12 (transcriptional corepressor Tup12): tup12delta (deletion, cell growth assay) PMID:37787768
- sgf11: sgf11delta (deletion, cell growth assay) PMID:37787768
- rqh1 (RecQ type DNA helicase Rqh1): rqh1delta (deletion, cell growth assay) PMID:37787768
- exo70: exo70delta (deletion, cell growth assay) PMID:37787768
- pub2: pub2delta (deletion, cell growth assay) PMID:37787768
- rpl102: rpl102delta (deletion, cell growth assay) PMID:37787768
- vms1: vms1delta (deletion, cell growth assay) PMID:37787768
- dis32: dis32delta (deletion, cell growth assay) PMID:37787768
- rps1402: rps1402delta (deletion, cell growth assay) PMID:37787768
- guf1: guf1delta (deletion, cell growth assay) PMID:37787768
- SPOM_SPBP23A10.11C: SPBP23A10.11cdelta (deletion, cell growth assay) PMID:37787768
- eti1 (protein eti1): eti1delta (deletion, cell growth assay) PMID:37787768
- fit1: fit1delta (deletion, cell growth assay) PMID:37787768
- SPOM_SPCC4F11.03C (uncharacterized protein): SPCC4F11.03cdelta (deletion, cell growth assay) PMID:37787768
- cmt1: cmt1delta (deletion, cell growth assay) PMID:37787768
- pdp3: pdp3delta (deletion, cell growth assay) PMID:37787768
- sds23: sds23delta (deletion, cell growth assay) PMID:37787768
- rad51: rad51delta (deletion, cell growth assay) PMID:37787768
- nic1 (plasma membrane NiCoT heavy metal ion transmembrane transporter Nic1): nic1delta (deletion, cell growth assay) PMID:37787768
- rps1701: rps1701delta (deletion, cell growth assay) PMID:37787768
- pabp: pabpdelta (deletion, cell growth assay) PMID:37787768
- imp2: imp2delta (deletion, cell growth assay) PMID:37787768
- ime4: ime4delta (deletion, cell growth assay) PMID:37787768
- rps1102: rps1102delta (deletion, cell growth assay) PMID:37787768
- cbp8: cbp8delta (deletion, cell growth assay) PMID:37787768
- tfs1: tfs1delta (deletion, cell growth assay) PMID:37787768
- SPOM_SPCC622.15C: SPCC622.15cdelta (deletion, cell growth assay) PMID:37787768
- inp2: inp2delta (deletion, cell growth assay) PMID:37787768
- mmp2: mmp2delta (deletion, cell growth assay) PMID:37787768
- pmc3: pmc3delta (deletion, cell growth assay) PMID:37787768
- rpp203: rpp203delta (deletion, cell growth assay) PMID:37787768
- ker1: ker1delta (deletion, cell growth assay) PMID:37787768
- duo1: duo1delta (deletion, cell growth assay) PMID:37787768
- nab2: nab2delta (deletion, cell growth assay) PMID:37787768
- naa35: naa35delta (deletion, cell growth assay) PMID:37787768
- hip4 (histone H3.3-H4 chaperone, HIR complex subunit Hip4): hip4delta (deletion, cell growth assay) PMID:37787768
- but2 (But2 family protein But2): but2delta (deletion, cell growth assay) PMID:37787768
- hsp3104: hsp3104delta (deletion, cell growth assay) PMID:37787768
- tac1: tac1delta (deletion, cell growth assay) PMID:37787768
- duf89: duf89delta (deletion, cell growth assay) PMID:37787768
- alg9: alg9delta (deletion, cell growth assay) PMID:37787768
- mss116: mss116delta (deletion, cell growth assay) PMID:37787768
- pdc1: pdc1delta (deletion, cell growth assay) PMID:37787768
- SPOM_SPCC1442.11C: SPCC1442.11cdelta (deletion, cell growth assay) PMID:37787768
- puf6 (Puf family RNA-binding protein Puf6): puf6delta (deletion, cell growth assay) PMID:37787768
- aps1: aps1delta (deletion, cell growth assay) PMID:37787768
- gtr1: gtr1delta (deletion, cell growth assay) PMID:37787768
- lsb5: lsb5delta (deletion, cell growth assay) PMID:37787768
- med1: med1delta (deletion, cell growth assay) PMID:37787768
- mrm1: mrm1delta (deletion, cell growth assay) PMID:37787768
- SPOM_SPAC18B11.11: SPAC18B11.11delta (deletion, cell growth assay) PMID:37787768
- prs5: prs5delta (deletion, cell growth assay) PMID:37787768

Phenotype: resistance to lithium chloride and methyl methanesulfonate
An increased chemical resistance phenotype observed in the vegetative growth phase of the life cycle in which cells grow in the presence of higher concentrations of lithium chloride and methyl methanesulfonate than normal.
Identifier: FYPO:0009083
Synonyms: resistance to lithium chloride and methyl methanesulfonate during vegetative growth; resistance to lithium chloride and methyl methanesulfonate in combination; resistance to lithium chloride and MMS; resistance to lithium chloride and MMS during vegetative growth; resistance to lithium chloride and MMS in combination; resistant to lithium chloride and methyl methanesulfonate
Parent terms: is a increased resistance to chemical during vegetative growth
